Set: Diabetes Mellitus (part 1 of 2)
Species: Homo sapiens
Database: Harmonizome dataset DisGeNET Gene-Disease Associations
Description: A metabolic disorder characterized by abnormally high blood sugar levels due to diminished production of insulin or insulin resistance/desensitization.. A heterogeneous group of disorders characterized by HYPERGLYCEMIA and GLUCOSE INTOLERANCE. (Experimental Factor Ontology, EFO_0000400)
Link: https://www.disgenet.org/browser/0/1/0/C0494290
Set type: disease
Association: gene-disease associations curated from genetic association studies
Measurement: genetic association by data aggregation from genome-wide association and other genetic association studies

Genes (3555):
ACOT2, IGFBP1, GSTP1, SEC14L2, PGM1, C3, FAM3B, FLNB, VASH1, HGSNAT, GAD1, CCL5, PEX5L, CBR1, FOXF1, TSPAN33, PTGER4, RAPGEF5, ENAH, FCGR2B, IL5, PPARG, ITGA4, PADI4, BCHE,
EBP, ZPR1, TLR10, SORCS1, PHKA1, IL1B, FCGR3B, SBNO1, RBPJ, SLC30A7, PTEN, MSC, ASIP, LRP2, RMDN2, CAPN5, AGBL5, PLIN2, ASCC2, SLC44A4, ACOX1, HSPB2, TBC1D4, SDC1, CHCHD6,
CPT1A, GDE1, CACUL1, MYLIP, PCSK1, HADH, PKLR, ARHGEF18, THADA, FABP5, MOK, SLC16A13, TNFSF8, ITGB1, EIF5B, CFB, EGR1, CREBRF, APRT, TRIB3, RMC1, DACT1, SSTR2, COL17A1, SIGLEC7,
KDR, PSAT1, GDF15, CHRNA4, TET2, MT1H, LIG4, JRK, CEP55, TNF, KLB, ATRNL1, EXOSC4, LPAR3, GTF2H1, H6PD, IL20, CYBB, SMARCAD1, ZNF239, DEXI, JAK3, ARL9, ADRA1A, PDHB,
ANXA6, DAPK3, RFLNA, MCU, PCOLCE2, PNPLA2, PPP1R18, SERPINE2, CEP135, GJB2, HSD17B13, AQP9, MVP, RIGI, MSH3, MMP10, IL17REL, F3, IL15, PRDX4, PIWIL4, CBR3, CYP2C18, HOMER1, LARP6,
SOD3, RBP4, KLK1, GOT2, NR1H3, NOD2, CBLL2, ID3, PRPF31, SRL, MNDA, SLC5A1, IGF1, PCDH8, CTSG, PRDM6, AMD1, VEGFB, APPL2, LTF, STX5, CFHR2, EXOC4, IGFBP4, HSD11B1,
APOA2, ITGB7, HIPK3, KLHL42, CYP1A1, KHDRBS1, ALAS1, CLOCK, RP2, ABCB9, EBNA1BP2, CXCL10, LANCL1, SMAD2, PITPNM2, MSH2, SP3, TNMD, CCNL1, AP3S1, STAT5B, HLA-DQB2, MTPAP, PTPN6, MIF,
HAS3, THBS4, GRK5, ISG20, ACVR2B, CDC25C, LOC101060233, FOXP3, RANGAP1, MT1B, GSTA1, SYT1, STAT4, IL16, GC, TOR1A, SOCS3, VARS2, TEX14, TAS2R13, TREX2, SCD5, MYH9, ZBED1, GATA3,
PCSK7, HMGA1, GSTT1, RNLS, REG3A, DLL1, TRPM4, HMGA2, CARM1, NAT2, SMCP, IRF8, TRPM1, RORB, EVC, FASLG, PHLPP1, IRX3, F2RL1, COASY, MC3R, TNKS2, DCLRE1C, PSG2, ZMYND8,
GALR2, RASD1, CAT, CREB1, YWHAG, CAMK2A, KRT8, CEBPB, HPSE, CDX2, ADA, SLCO1A2, BICC1, NANS, SLC30A8, NPC2, SESN1, RPL14, TMEM154, BDKRB2, SLC17A3, SLC38A2, CXCR3, RP1, RGS1,
MGAT4C, SLCO1B1, ISYNA1, NPY, ZNF513, UTS2, HLA-DOA, SGMS2, NAMPT, SLC2A2, ADORA2A, HLA-C, BGLAP, MLXIP, CAD, AGT, TGFBR3, MDM4, MAK, LY6G6C, LTA, MPST, MAPK14, IL23R, RPE65,
CA14, CSNK2B, TRB, SMARCA4, OPN1LW, C4B, TAL1, KIF20B, POTEF, ADGRL3, CD209, LPIN1, FAM234A, RNF5, SPHK2, TRA, PSMD3, CPLX1, FGA, ARC, INPPL1, GRK1, IL27, POLR1H, LTBR,
GATA4, ABO, KCNE2, SDHA, FPR3, ALX4, LARS1, ENPP1, TNFSF4, HFM1, YME1L1, DOCK4, ACP1, MBTPS1, NENF, LOX, CFAP77, KL, STXBP3, TRDN, APOA5, VIP, LAD1, PCSK1N, NLRP1,
PABPC4, CST3, UBE3C, AFP, BMP7, MAPT, SOX9, KLF2, IL7R, AZGP1, KCNE1, MSMO1, CERS6, EDNRA, SPATA2, SYBU, TERF2, MRS2, CFTR, CAMK2G, GPSM3, ALB, COMP, TNFRSF1A, UNC13B,
MEF2A, TNFRSF13C, DARS1, HTR2C, GPT, LOC105371045, LOC102723996, NPRL3, GHRH, FABP3, FGB, GPR35, CYP2E1, SERPINE1, FOXO6, ABCG8, ADA2, CCL20, LAMC2, SUCLA2, STX4, CACNG4, OPRM1, KAT8, KIR2DL5A,
KCTD1, KISS1, GLRX, FCRL3, DOC2B, CDK9, HTR1A, IL12RB1, DLC1, LIAS, NEFH, MTSS1, NUDT1, ABCB4, FCGR3A, DNAJC21, LIPA, TRAF6, CYP19A1, ACAN, SULT1E1, FHIT, NOS1, ANGPT2, DYRK3,
TMEM132A, HOXD8, GLYR1, PYGM, CAPN2, POTEM, CENPX, GORASP2, IGFALS, NAAA, YAP1, ALAD, HLA-DOB, GPD1, PPAT, HSPB1, CD3E, MMP26, TOMM5, ST6GAL1, MTMR7, AIRE, KIF5A, ANKH, UGT1A6,
PRKCI, IL33, PSMA3, ADRB1, C2, HLF, SLC29A3, CD247, C1QTNF9, SLC35A1, CD40, NDUFA13, BMP6, CRYGD, PPP1R2, TRPC3, PTMA, UGCG, RELA, NR2C2, SLCO4C1, KIAA1549, ANKS1A, SDHAF4, APOC4,
BEST1, CCN2, PPP1R13L, ERFE, FMO3, OCTN3, STAM2, RPL17-C18orf32, AKR1B1, NT5C2, KEAP1, SLC37A4, KLF7, SKIC2, ADAMTS9, CIB1, RAG1, NES, TBC1D9, CARTPT, HLA-DRB5, THEMIS, BPI, VWF, RMDN3,
SESN2, CMKLR1, STC1, SCN8A, RDH12, GGCT, GLB1, P2RY2, MPIG6B, TSEN2, CREBBP, FGL2, COL8A1, FHL1, COX8A, CHPT1, RNH1, WDR13, VIL1, ZCCHC7, CLMB, ACTG1, MUCL3, MARCHF8, XBP1,
TWNK, CAPN10, LOC102724560, SLC5A8, BTC, STAR, TST, NLRX1, PDX1, ABCB6, AGRP, TG, CDK11A, PSMD8, ADAMTS2, RENBP, SKIL, MRPL12, ROS1, LRP1B, SKP2, SAMM50, B3GAT1, DES, BAX,
AKNAD1, GMCL1, CLCNKB, FGR, RASGRF1, HAVCR1, CCR5, CAPN9, PARL, FBLIM1, TNFRSF18, AHR, HIRA, GLP2R, PRKAB1, RPGRIP1L, IL2RB, CPE, GSTK1, MRGPRX3, DEFB1, MFN2, QPCT, SPP1, KCNJ9,
JMJD1C, TLR2, GPI, SLC25A3, TENM4, RMDN1, C1QTNF3, ERCC4, TOMM70, OPRK1, PC, THBS2, HNRNPA1, USE1, FLII, GPR142, KCNC4, ADIPOR2, CST2, PCYT1A, AOC3, LBR, PIK3R1, BEST3, CASP1,
FGF3, PAG1, C1QTNF12, OSBPL8, PROS1, KCNJ1, FCGRT, EIF5A, PDE5A, PAK1, MT1A, PTPN9, NPHS2, PLA2G4A, TOPORS, SLC1A2, ALOX15, ALPK1, ARL15, NTRK2, PRRT2, BFAR, WNT3A, HTRA1, ATP5F1B,
HOXA5, PER1, FURIN, TNFRSF4, MAP2K6, LAMB3, MAPK7, GCNT1, SERPING1, VWA2, SMPD1, TLR9, F5, CLCN5, SOX6, CCL16, DGKB, SYNE1, TFB1M, KMT5C, NOD1, THEM4, CD1A, HLA-A, FOSL1,
UBE2O, SRSF5, ATP6V1E1, ICAM3, L1CAM, CD5L, FABP2, SLC9B2, UBAP2, PTGS1, NCS1, DKK4, IRF7, KLRK1, TRIM31, RTL1, PLTP, BCL11A, BCL2L1, HSPA14, CHUK, IL1R1, PITPNC1, ECSCR, XPR1,
PRSS55, SSR1, BMP4, SCN2A, OR10A4, HSD17B12, GSDMB, IGF2R, CRISP2, NPM1, CNR2, FAM161A, PCK1, STIM1, THBS1, BCL2L15, ACAD10, PLXNA3, SLC9A3, ATP2B1, WDR72, NBEAL2, RGS7, CXCL5, ATP8B2,
TNFRSF25, PCNT, GYG1, G6PC2, DUSP6, SIAE, ARL3, TIMD4, CACNA1C, CYP2D6, RHOA, LIPE, EGR3, PREX1, HSPG2, MSTN, ACD, SAA1, COMMD3-BMI1, HTN1, SNAP23, ABCC3, NPR1, UCHL1, SLC41A2,
ATXN7, C5AR2, HMGCR, F8A1, FLNA, HFE, HCN3, DARS2, CLPS, SLC29A4, ANKRD30A, ADAM11, ABCC9, TXNL4B, RIT2, FOXP1, ADCY3, EDARADD, UMPS, CELSR2, IL7, GLUL, VIPR1, SFRP5, RGS13,
CREM, HLA-E, CPS1, CSF2, NCOA6, CRY2, ATP2A3, CRK, NEIL3, BGN, CAP1, ATP7A, NUDT3, MOCOS, TBL2, SIGMAR1, ZGPAT, DEFB103B, ACHE, SIT1, ZFAND3, LURAP1L, ZIC1, ADRB2, KCNJ11,
HLA-DQA1, SOD1, DDR1, EHMT2, MT-ND6, GPX4, SLC33A1, GPR132, CD63, ATP2C1, FOXA2, KIZ, RBMS1, ITGB2, TXNIP, PSORS1C1, KCNMA1, TAS1R3, DGKZ, DDIT3, UVSSA, TSPAN5, SLC30A10, GCC1, NSA2,
CSGALNACT1, CPEB3, PIN1, ANKFY1, HAMP, TCIRG1, CAV3, TPCN2, BAAT, ADM2, TNFAIP3, RASGRP1, TP53INP1, NLGN1, BPIFA1, EXOG, HLA-DPA1, ACTN4, GLRX5, AANAT, XPO5, MMP2, DPP4, NR4A2, FOXO1,
ADARB1, APLNR, AHSG, KIR3DS1, ETS1, COL11A2, HACD3, ALPL, TREH, FLVCR1, UGT2B17, HSD3B1, CLEC2D, USP3, CFH, PPBP, AK1, HHIP, S100A6, U2AF1, TNFRSF12A, BRAP, DHPS, ALOX15B, ACSL6,
PDE3A, LOC102724594, CGB5, PRPF3, BMP2, SAT1, LCN1, TM6SF2, MAT1A, PLIN1, GPT2, PIK3CG, SCO1, AOC2, CRTC1, IKZF4, PHOX2A, CD28, GNAO1, LRRK2, SLC39A6, STIM2, VAMP8, FGF14, ANK2,
COL1A2, ADORA2B, FADS2, TLR3, ABAT, CBLIF, NSD1, SOCS2, PRDX1, EIF2AK2, REM1, GHRL, ARMH1, SCG5, PLCG1, EBI3, SLC22A3, PCSK6, UGT1A1, PLA2G1B, KIFBP, KCNK3, TNFRSF17, FHOD3, RORC,
TNFSF10, PF4, MUTYH, ARHGEF12, EDA2R, GSTM2, SLCO1B3, RGCC, CXCL14, CALCA, STARD10, ALDH3A2, C1orf141, BLVRA, SETD7, HACD1, DEFA1B, TULP1, SLC22A2, TFAM, GABPB1, IDH3B, TJP2, GPR39, MT-ND5,
GEM, EHD1, POU2F2, FOLH1, UCHL5, SLC22A1, S100A8, RELN, PPARD, PUM3, GGA3, OXA1L, MPO, ANGPTL5, PAX5, GPR55, KCNK16, ACTBL2, SULF2, NKD1, PLXNA2, HBA2, FABP4, C1QTNF8, DHX40,
APOL1, TOX, WNK1, ADAM10, ACTG2, CNGB1, AMPD1, TIAM1, FBXO8, PMAIP1, UBE2E2, SARS1, AKTIP, HEBP1, CXCL9, CDC123, P2RX4, HLA-DRB1, THSD4, PCSK2, LEP, SF1, HSD17B10, SAGE1, GDF1,
RETN, DQX1, WTAP, PLK1, TFPI, TH, THRAP3, SGK1, RBM14-RBM4, ZC3H12A, CCKAR, SERPINC1, OLIG1, CD300LG, RP9, B4GALNT1, KLF5, POLR3A, CYP4V2, CPA6, CD163, PLEK, LGALS1, UTS2R, SUMO4,
PLA2G7, TTC8, SIRT4, ARX, BANF1, FGF21, F2RL3, BTN3A2, GLRA3, SOAT2, DAPK2, SRC, RTN4RL1, TREM2, TMEM163, LINGO2, CD274, GNB3, PIK3CB, NMU, ATP4A, ARID2, TSC22D1, AIF1, CS,
BID, SNRNP200, ADCYAP1, POLDIP2, CAMP, RRAD, TAX1BP3, YBX1, CD101, GGT1, PRSS16, YY1, EIF3F, SLC39A3, GPSM1, MYF5, REN, SPINK1, PAPSS2, RLBP1, NEUROG3, CIITA, KIF11, NFE2L2, CUX2,
DDIT4, SCGB1D4, ADD2, AACS, TLE3, KLF10, TTC39C, CTSH, ONECUT1, GRB2, NR2E3, PRKCE, PIK3CD, DGKD, PRPF8, TIMM44, FAT1, HNF4A, TAGAP, KALRN, OXER1, AQR, CCNY, ADCY5, PDLIM5,
FKBP5, PSMD7, NDUFS4, KEL, LY9, SERPINF2, CNNM1, ADRA2B, DENR, MKI67, AGER, ADGRL2, TRPA1, IMMP2L, LYPD5, KIF9, STAT6, HEMGN, PER2, SLC1A7, CHM, TRPM6, NXF1, CD14, CLDN19,
CARD9, COPA, ROBO4, UCP3, PRTN3, NRF1, IL17A, SENP1, FNBP1, NGF, GAST, CALCR, MFRP, APOD, RPE, PCSK9, PRRX1, NFYC, GIMAP7, MTHFD1, CXCR1, CYBA, TRMT10A, CCAR2, HK1,
UBASH3B, GPD2, DCN, ASAH2, NPB, TPGS2, MTNR1A, MT1M, MAN1A1, DLK1, CCN3, RTN1, CASQ1, OR14J1, PROM1, ALG1, CCL28, CNOT1, CCR4, BEAN1, HTR2A, ADH1B, OAS3, RFX7, TSC2,
SLC25A19, RUNX3, LMX1A, HNRNPA2B1, ITGAM, SLC29A1, APC, SSTR5, ZSCAN20, PLD1, ASB3, MGST3, MUC21, CD1D, ACP5, PRKCA, NSG1, BACE1, RUNX2, OFD1, NPY2R, SENP2, XDH, PROC, GRN,
CYP4F3, SCGN, PREB, IL18R1, PLN, STK38, HSPB8, VDAC1, SH2D1A, ANXA1, ARHGEF2, MME, PCLO, GP2, SPARC, PON2, PRKAA2, PAGE1, SLC5A5, PPIG, EP300, KIR2DL5B, SPZ1, JAK1, PLA2G2A,
CLEC16A, WWOX, SCARB1, BRINP3, ATP2A1, FYB1, LCK, TAC1, DBH, LGALS3, KHK, HP, ENHO, CXCL1, NFATC2, CR1, LEKR1, PIWIL1, PES1, SLC10A2, ENO2, PI3, SMAD7, MS4A1, DMAP1,
FYN, TLR1, STAT3, ERBB3, PFDN2, ENPEP, RREB1, IL17F, MTHFR, DNTT, ZNF257, WSCD2, ME1, ZRANB3, IL17D, NRG1, TLR4, PRKCQ, NMUR2, CDK5R1, OLFM4, KLF15, HDAC1, MMP14, GCHFR,
PDE6G, ARRB2, HSPA2, TAF1, MLKL, BATF, IRS4, FAIM2, DST, ANGPTL4, GPR42, FGF11, GATAD2A, KCNQ3, ICOSLG, NLRP3, HMGB1, ECE1, ANGPT1, AGXT2, LARGE1, EFR3B, ITGA2B, SIRPG, MAFA,
DAG1, NUDT10, PCNA, RPGR, PTPN11, TP53BP1, SEL1L, FST, PRDM16, NFE2L1, SIRT1, CAPN3, UBE2Z, PTPN22, ASRGL1, RPS19, RAB18, ELAVL1, MIOX, ABI3BP, ARR3, AUTS2, ALOX12, F2RL2, PDC,
BLM, LGR4, RPS26, PDCD2, TSPAN31, ACR, SGCG, GRB10, SLC28A2, CETP, MEPE, HMG20A, PTPA, GABPA, GPAT4, GIN1, CPA1, UGT1A4, AQP1, CCN4, PKD1, DDX3X, IGFBP2, SOD2, CXCL8,
CELA3B, HIF1A, LY6G5C, ILK, EIF2B5, TGFB1, GABBR1, COL6A3, ATP5PO, SMIM43, XRCC1, EIF4G1, FOLR2, ACOT1, PLAG1, TNXB, CHST3, SNAP25, MGLL, CD38, HPGDS, S1PR4, THBD, SLAMF1, FGFBP3,
MYC, DPPA3, PHB1, CYB5R4, MUSK, STX8, INPP5D, MLH1, NAA25, EGR2, ACSL3, SINHCAF, POF1B, NFYB, ELOVL5, ATP5MC1, GBA3, P2RX1, SNX7, MT-ATP8, DDT, BDKRB1, MAP4K5, EPHA4, IL18,
SLC2A4, EIF4EBP1, MAPK9, LYPLA1, FXN, DECR1, SP6, SLC26A9, KIR2DL2, CRH, CLU, ALOX5AP, USP18, C1GALT1, NPS, FNDC5, BBS10, TPD52, MGAT2, RPS6KA2, PRPH2, CCKBR, GBP2, AGTR1, CLIP2,
HOOK2, ZFP57, HRAS, HPRT1, ACACA, DCX, XCL1, TLR8, NR1H2, HDAC7, HLA-DRB3, ARHGAP22, TAP2, NUCB1, IFT172, PLEKHG5, TTC3, PYGB, DKK1, GUK1, KCNU1, GOLGB1, KIR2DL3, DMP1, MT-ND4,
PROCR, IL12B, TTR, IRAK3, TUBB4B, MAP3K14, ZMPSTE24, SLC19A3, CTTNBP2, ROCK1, MAP3K8, ST3GAL3, TYMP, ERBB2, HLA-B, GSTA4, SERP1, MGP, C4B_2, C2CD4A, IL6R, IDO1, GDNF, LOC105379528, STN1,
PDGFRB, COX7A1, OSBPL3, RMI2, ACLY, VKORC1, CLN3, MBNL1, CDKN2A, GP6, KLK5, KLRD1, GPC5, SLC2A9, CYP2C9, KLRF1, CELA1, ALK, SLC35B3, GAL3ST1, NFAT5, MSX2, LRAT, SQSTM1, TP63,
CMA1, LPA, TMEM11, ABCF1, KLF11, SLC2A10, CCDC149, METTL9, CAND2, INTU, KLF4, GMPS, L3MBTL3, SFI1, NPR2, DHDH, OPA1, CCRL2, VTN, MNAT1, SOX13, VDR, VWA7, RAPGEF1, GALP,
SOAT1, TF, APOH, STK11, PEX16, CD4, NF2, CNTLN, CAPSL, ACACB, MAPK3, P4HB, WDR35, WASHC1, PSMA7, IVL, HTR3B, CYP8B1, TBX21, DOK5, APOM, C1QTNF5, ABCA4, BLK, IL17RA,
CEBPA, CYP2R1, EXOC6, PICALM, DLAT, NLRP6, MADCAM1, RNPC3, PYY, TPM4, APOA4, SUCNR1, KIRREL1, RBM6, EIF3K, IK, RNF6, CBS, TRIM40, UCN3, FGFR4, DEFA1, NIF3L1, NOTCH4, DHX38,
PGR, IGSF21, GPM6A, ACSL1, NPAS4, SCN7A, SMAD4, PREP, HES1, TSLP, ORAI1, SGF29, GNAT3, GSTM1, IRAK1, ACAD8, RIPK2, PEPD, CEPT1, SEMA3A, TLL1, PBX1, ABL1, FFAR3, RAB4A,
EGF, HCN1, GJD3, ATF6, IRS2, TNFSF12-TNFSF13, ARNT, PPP2R2C, KRT18, BCKDHB, KCNQ1, FPR2, SIGLEC1, FANCD2, NR1D2, TXNDC5, PCMT1, PDE6B, APP, TXN, CLK2, FCGR1A, FABP1, IGF2BP2, KRT16,
HSPA1A, SAA2, MYO9B, PDIK1L, PDCD1, BRD2, ANGPTL8, CAMSAP2, ADAMTS1, GPER1, AHSA1, DHDDS, FUBP1, CDHR1, HLA-G, HPSE2, COX10, MYL2, CILP2, TCF7, MAEA, FSD1L, LRGUK, MYLK, OSBPL1A,
FBRS, HSD17B4, RCN2, MGAM, ADH5, GCKR, SGMS1, PPP1R1B, ARG1, KNG1, SLC8A1, CEACAM5, IGH, OPN4, CACNA1D, TNFAIP6, NOTCH1, MRGPRX4, SORT1, UGT1A5, NUCB2, CIMAP3, CASP7, TGFA, IRF5,
CNR1, LAMP1, DDOST, COL18A1, UGT1A8, PCBD1, S1PR5, BCR, NDUFS2, POLG2, PAWR, PIK3CA, ANGPTL6, PDE3B, CYP11A1, IRS1, CCR2, FDXR, SLC16A7, GGTLC3, ATXN2L, ATP5F1A, DNER, CYP3A5, SYT11,
NRL, NR1H4, SLC39A7, ICA1, CD44, MSI2, UPK2, AOC1, CRB1, GORASP1, CALD1, PTPN2, HTR4, DEFB4A, CCL8, MAP1LC3A, UGGT2, IL17RB, PCNX2, NOS3, AGA, COL9A3, CTBP1, USF1, UBXN11,
SCAP, UBE2I, TRPV1, DEFB4B, CYP2B6, ANXA5, MT-CO3, SERPINA6, GAP43, API5, SELENOP, DPYS, TAPBP, LIF, ARL6, HSPB3, SSTR1, SLC22A16, CTRL, BMS1, KCNA2, REG1B, CTSD, SLC2A11, BCS1L,
EPOR, NR4A3, SCO2, F2, FOXC2, CHLSN, F7, ATF7IP, TRH, VEGFA, SLC19A2, ELAVL2, PPARGC1B, CX3CR1, IL12A, LDHC, CCK, TKT, OXCT1, BANK1, ATXN2, BMAL1, LOC105375355, LTB4R, MRGPRX1,
EIF4A2, ZNF101, CAV2, IFIH1, USO1, GPC4, EFNA1, GAL, FGF19, SPHK1, PRDX2, CYP2C8, NCR1, PSD3, CLCN3, ATG7, MGAT1, TGM2, KLHL7, SHC3, JUN, NUP210, MTOR, CDKN1C, NOL3,
NFKBIZ, CRYZ, TSBP1, LEPR, PTPRD, TIMP1, TAT, GSK3A, RBM19, CD3D, DNAJC27, PDSS2, TTN, TTC7A, CHRM2, PDE4D, INSIG1, BECN1, RHO, TAB2, PPARA, HDAC3, RHOD, DEFB103A, MTR,
ADAD1, PRF1, EDA, PTH, GRB14, NSD2, CD300C, GSDMA, PPARGC1A, HDAC4, HCRT, SIK2, UGT2B15, BCL2, MSH5, RCAN1, CRHR1, CD74, PPIL6, NOS1AP, KIF6, OR12D3, GK, ZNF410, AGTR2
